# RNF4

Organism: Homo sapiens
Source: miEAA, NPInter mature

microRNAs (37):
hsa-miR-34a-3p hsa-miR-93-3p hsa-miR-769-3p hsa-miR-222-3p hsa-miR-874-3p hsa-miR-449c-3p hsa-miR-1226-3p hsa-miR-92b-3p hsa-miR-3116 hsa-miR-486-3p hsa-miR-137-3p hsa-miR-2116-3p hsa-miR-491-3p hsa-miR-92a-1-5p hsa-miR-4265 hsa-miR-367-3p hsa-miR-4325 hsa-miR-25-3p hsa-miR-194-3p hsa-miR-1207-3p hsa-miR-32-3p hsa-miR-34b-3p hsa-miR-449b-3p hsa-miR-633 hsa-miR-4275
hsa-miR-151a-3p hsa-miR-548n hsa-miR-221-3p hsa-miR-363-3p hsa-miR-4261 hsa-miR-4296 hsa-miR-449a hsa-miR-1292-5p hsa-miR-34c-3p hsa-miR-602 hsa-miR-4322 hsa-miR-1909-3p
